Organism: Schizosaccharomyces pombe
Source: Gene Ontology annotations
Aspect: molecular function
Evidence codes: EXP inferred from experiment

Genes annotated directly (1):
- wsc1 (transmembrane receptor Wsc1): enables, EXP (part of detection of mechanical stimulus) PMID:34666001

GO term: mechanoreceptor activity
Combining with a mechanical force and transmitting the signal from one side of the membrane to the other to initiate a change in cell activity or state as part of signal transduction.
Identifier: GO:0140897
Parent terms: is a transmembrane signaling receptor activity
